aminophospholipid transport
Homo sapiens, Gene Ontology annotations

The directed movement of aminophospholipids into, out of or within a cell, or between cells, by means of some agent such as a transporter or pore. Aminophospholipids contain phosphoric acid as a mono- or diester and an amino (NH2) group.

Identifier: GO:0015917
Parent terms: is a phospholipid transport; is a nitrogen compound transport
Child terms with annotated genes: aminophospholipid translocation (7)
Aspect: biological process
Evidence codes: IDA direct assay; IEA electronic annotation; ISS sequence or structural similarity; TAS traceable author statement

Genes annotated directly (5):
- ATP11B (ATPase phospholipid transporting 11B (putative)): involved in, TAS PMID:11015572
- ATP8B1 (ATPase phospholipid transporting 8B1): involved in, IEA
- CDC50A (cell division cycle 50 P4-ATPase accessory subunit A): involved in, IDA PMID:20510206
- CDC50B (cell division cycle 50 P4-ATPase accessory subunit B): involved in, IDA PMID:20510206
- SCARB2 (scavenger receptor class B member 2): involved in, IEA; ISS (has input phosphatidyl-L-serine) PMID:29199275

Further genes annotated to more specific terms (4):
ATP11A, ATP11C, ATP8A1, ATP8A2
